Organism: Homo sapiens
Source: Harmonizome dataset HMDB Metabolites of Enzymes
Set type: metabolite
Association: protein-metabolite associations by manual literature curation
Measurement: association by literature curation

Genes (34):
- DGAT1 (diacylglycerol O-acyltransferase 1)
- PNPLA4 (patatin like domain 4, phospholipase and triacylglycerol lipase)
- DGAT2 (diacylglycerol O-acyltransferase 2)
- APOA4 (apolipoprotein A4)
- APOA5 (apolipoprotein A5)
- SLC27A1 (solute carrier family 27 member 1)
- LPL (lipoprotein lipase)
- LIPG (lipase G, endothelial type)
- APOE (apolipoprotein E)
- CES1 (carboxylesterase 1)
- PNLIPRP1 (pancreatic lipase related protein 1)
- P4HB (prolyl 4-hydroxylase subunit beta)
- LIPE (lipase E, hormone sensitive type)
- MGLL (monoglyceride lipase)
- CEL (carboxyl ester lipase)
- MOGAT3 (monoacylglycerol O-acyltransferase 3)
- CPT1A (carnitine palmitoyltransferase 1A)
- CPT2 (carnitine palmitoyltransferase 2)
- MTTP (microsomal triglyceride transfer protein)
- LIPF (lipase F, gastric type)
- PNLIPRP2 (pancreatic lipase related protein 2 (gene/pseudogene))
- CD36 (CD36 molecule (CD36 blood group))
- MOGAT1 (monoacylglycerol O-acyltransferase 1)
- APOC3 (apolipoprotein C3)
- CETP (cholesteryl ester transfer protein)
- PNPLA3 (patatin like domain 3, 1-acylglycerol-3-phosphate O-acyltransferase)
- MOGAT2 (monoacylglycerol O-acyltransferase 2)
- CPT1B (carnitine palmitoyltransferase 1B)
- APOB (apolipoprotein B)
- LIPC (lipase C, hepatic type)
- PLB1 (phospholipase B1)
- APOA1 (apolipoprotein A1)
- LIPA (lipase A, lysosomal acid type)
- PNLIP (pancreatic lipase)

Set: TG(15:0/22:1(13Z)/20:3n6)
Link: http://www.hmdb.ca/metabolites/HMDB43354
